# myo-inositol:sodium symporter activity (GO:0005367)

Organism: Mus musculus
Source: miEAA, GO Annotations indirect mature

microRNAs (9):
mmu-miR-1955-3p, mmu-miR-3074-1-3p, mmu-miR-3086-3p, mmu-miR-3473c, mmu-miR-370-3p, mmu-miR-683, mmu-miR-714, mmu-miR-743a-3p, mmu-miR-743b-3p
